Organism: Mus musculus
Source: miEAA, miRPathDB GO Biological process mature

microRNAs (5):
mmu-miR-532-5p mmu-miR-1946b mmu-miR-3092-3p mmu-miR-3080-3p mmu-miR-511-5p

microRNA set: negative regulation of translation
